Organism: Mus musculus
Source: MSigDB 2026.2.Mm, Mammalian Phenotype Ontology

Members (21):
- Ccdc178 (coiled coil domain containing 178)
- Zpbp (zona pellucida binding protein)
- Egr4 (early growth response 4)
- Rimbp3 (RIMS binding protein 3)
- Golga3 (golgin A3)
- Cfap65 (cilia and flagella associated protein 65)
- Ttll1 (tubulin tyrosine ligase-like 1)
- Odf1 (outer dense fiber of sperm tails 1)
- Ttll9 (tubulin tyrosine ligase-like family, member 9)
- Hook1 (hook microtubule tethering protein 1)
- Ccdc188 (coiled-coil domain containing 188)
- Ccdc159 (coiled-coil domain containing 159)
- Spata6 (spermatogenesis associated 6)
- Prss21 (serine protease 21)
- Nme5 (NME/NM23 family member 5)
- Esr1 (estrogen receptor 1 (alpha))
- Ttc21a (tetratricopeptide repeat domain 21A)
- Arl2bp (ADP-ribosylation factor-like 2 binding protein)
- Spatc1l (spermatogenesis and centriole associated 1 like)
- Best1 (bestrophin 1)
- Oaz3 (ornithine decarboxylase antizyme 3)

Set: MP_DETACHED_SPERM_FLAGELLUM
fragmentation of the whiplike posterior filiform portion of the spermatozoon that provides sperm motility from the sperm head
Exact source: MP:0008893
